# CHAMP1 (chromosome alignment maintaining phosphoprotein 1)

Organism: Homo sapiens
Source: ChEA3 tissue library, circulatory
Content: genes co-expressed with the factor in samples of this tissue

Co-expressed genes (300):
RAB7A, FUBP3, SMG7, SEC63, MBTPS2, USP14, NUS1, YY2, PSME3, UBE2A, HNRNPUL2, POM121C, SLC36A1, UBE2K, ACTR2, UBAP2L, PPP3R1, CCNK, POM121, SRP68, SLC7A1, MYADM, TSLIG3B, SRPRA, TOP1,
MDC1, TEX261, SF1, HNRNPD, RTN4, MTF1, UBP1, ARCN1, MCCC2, VAPB, RRS1, RPRD2, PITPNB, CPSF7, ABITRAM, TSLIG3A, TFCP2, PEA15, PIGW, PLBD2, TARDBP, AIDA, GORASP2, MARCHF5, PCBP1,
EP400, PPP2CB, SLC35C1, R3HDM1, ZFAND3, SNAP29, UBQLN2, TAF15, TRIM6, SKI, FOXJ2, E2F3, QDPR, PRKACA, DYNLL2, FOSL1, ATIC, ARHGAP1, PDPK1, POLR2A, LARP1, RP11-73M18.2, SETD1B, SEPHS2, SAP130,
SF3B4, PROSER1, USB1, CETN4P, PAK2, ATXN10, RAVER1, KCTD10, KDM4D, MYD88, CMAS, BCL9L, GSPT1, HNRNPH3, EIF3J, ZC3H18, CREB3L2, FUCA2, RIMOC1, EIF2AK1, SRM, TGOLN2, PNMA1, AKIRIN1, STXBP1,
NOLC1, EIF4G3, MRFAP1, SERTAD2, ANP32B, SRP72, DAP, ARF4, SPATS2L, SORBS3, ZDHHC5, DLGAP4, VPS26A, YLPM1, GRIN2D, TMEM214, CHERP, PPRC1, TMEM127, RMDN3, PRAF2, PGRMC2, BACE1, LASP1, EIF5B,
CCNYL1, TIMP2, FARSB, TFDP1, NT5C1B, GPATCH4, RAB14, ZNF703, PRCC, BET1L, RIPOR1, HSPA5, GNB1, PPP1R18, BRPF3, PATL1, ARF3, DNAJB11, MT-ND4, NRDC, KDELR1, DIAPH3, POGLUT3, SETD1A, SMAD3,
SF3A1, TRIP4, TPM4, SRCAP, RRAGC, PRRC2A, SLC38A12, EMP1, BAIAP2L2, ZYX, ATP6V0C, PARVA, NDFIP1, AC141586.5, SCAF4, PDIA3, SYVN1, MT-ND5, FGF5, DPY19L2P5, MAP4, EEFSEC, MICAL2, TFG, INA,
PPARD, FAM3C, SIGMAR1, HNRNPUL2-BSCL2, MT-CO1, DPP9, HDAC2, SPRED2, GPR4, RP4-657E11.10, AC021106.1, RP11-730A19.9, MIEF1, ATN1, RP11-8H2.1, SEC16A, MT-ND1, SLC25A22, NOL6, SEC61A1, PCDHGC3, EIF4G1, DDX42, ANKRD52, CAPZB,
PIP5K1A, KRT18P34, COPS2, GNPNAT1, GSK3A, ABHD17C, CACNG8, ACVR1, BNIP3P11, RP11-50E11.2, GPR150, ZC3H13, SDHC, ANXA5, CASC3, CDC16, C11orf24, MBLAC2, PABIR2, TNFRSF1A, TMEM171, FAM120B, APOBEC3C, UBAP1, MAGEE1,
TXNDC11, SH3RF1, SCAF1, CYB5R3, PAPSS2, KHSRP, ARHGDIA, SUPT6H, SPMIP4, ERLIN1, YWHAZ, PRR12, KCTD5, NCOR2, EMC7, VAMP2, MGRN1, HERC3, ODC1, UTP3, OSBP, BAG3, DENR, DIAPH1, RP11-359E7.3,
WIZ, RERE, GPATCH8, UBLCP1, ZNF804A, PARP2, C22orf46P, TMEM131, EPS15L1, OCRL, EHD2, FAM86C1P, TFE3, TXNDC2, CITED2, CORO1C, ZC3H7A, HNRNPUL1, SEMA7A, PPP3CB, RAB3A, NUCLEOLIN, DLST, CHMP4B, SPRYD7,
UBIAD1, RPS9P1, YWHAG, MT-CYB, SSBP3, FCRLB, GPR107, C2orf66, RP11-562I5.2, SERPINB8, CENPQ, SP2, ANKRD11, FUS, HNRNPA3, SZRD1, TPMT, NR1D1, PI4K2A, SEC23IP, SAMD4B, SRRM2, ZNHIT6, GTF2H3, HNRNPM
